purine nucleoside triphosphate catabolic process
Macaca mulatta, Gene Ontology annotations

The chemical reactions and pathways resulting in the breakdown of purine nucleoside triphosphate, a compound consisting of a purine base linked to a ribose or deoxyribose sugar esterified with triphosphate on the sugar.

Identifier: GO:0009146
Synonyms: purine nucleoside triphosphate breakdown; purine nucleoside triphosphate catabolism; purine nucleoside triphosphate degradation
Parent terms: is a purine nucleoside triphosphate metabolic process; is a nucleoside phosphate catabolic process
Child terms with annotated genes: purine deoxyribonucleoside triphosphate catabolic process (2)
Aspect: biological process
Evidence codes: IBA biological aspect of ancestor

Genes annotated directly (1):
- ITPA (inosine triphosphatase): involved in, IBA

Further genes annotated to more specific terms (2):
- NUDT15 (nudix hydrolase 15)
- SAMHD1 (SAM and HD domain containing deoxynucleoside triphosphate triphosphohydrolase 1)
